positive regulation of base-excision repair
Gallus gallus, Gene Ontology annotations

Any process that activates or increases the frequency, rate or extent of base-excision repair.

Identifier: GO:1905053
Synonyms: positive regulation of BER; up regulation of base-excision repair; up regulation of BER; up-regulation of base-excision repair; up-regulation of BER; upregulation of base-excision repair
Parent terms: is a positive regulation of DNA repair; is a regulation of base-excision repair
Regulates: positively regulates base-excision repair
Aspect: biological process
Evidence codes: IBA biological aspect of ancestor; IEA electronic annotation

Genes annotated directly (1):
- FAM168A (family with sequence similarity 168 member A): involved in, IBA; IEA
